Organism: Canis lupus familiaris
Source: Gene Ontology annotations
Aspect: biological process
Evidence codes: IBA biological aspect of ancestor; IEA electronic annotation

Genes annotated directly (3):
- UBE2L6 (ubiquitin conjugating enzyme E2 L6): involved in, IEA
- LOC475563 (ubiquitin-conjugating enzyme E2 E1-like): involved in, IBA
- UBE2E1 (ubiquitin conjugating enzyme E2 E1): involved in, IBA

Genes annotated directly: involved in, IBA; IEA (4):
- HERC5 (HECT and RLD domain containing E3 ubiquitin protein ligase 5)
- ISG15 (ISG15 ubiquitin like modifier)
- UBA7 (ubiquitin like modifier activating enzyme 7)
- UBE2E2 (ubiquitin conjugating enzyme E2 E2)

GO term: ISG15-protein conjugation
The covalent addition to a protein of ISG15, a ubiquitin-like protein.
Identifier: GO:0032020
Parent terms: is a protein modification by small protein conjugation
